mesenchyme pectoral fin
Danio rerio, FishEnrichr library Phenotype GeneRIF

Set type: genes linked to the term through PubMed papers that mention both

Genes (12):
osr1, bhlha9, pdlim7, rnf2, pi4kaa, lbx2, myf5, tbx5a, fgf24, osr2, dlx5a, dlx6a
